preribosome, small subunit precursor
Candida parapsilosis CDC317, Gene Ontology annotations

A preribosomal complex consisting of 20S pre-rRNA, ribosomal proteins including late-associating small subunit proteins, and associated proteins; a precursor of the eukaryotic cytoplasmic small ribosomal subunit.

Identifier: GO:0030688
Parent terms: is a preribosome
Aspect: cellular component
Evidence codes: IEA electronic annotation

Genes annotated directly (1):
- CPAR2_808540 (uncharacterized protein): part of, IEA
